Organism: Homo sapiens
Source: Harmonizome dataset NURSA Protein-Protein Interactions
Set type: interacting protein
Association: protein-protein associations by co-occurrence of proteins in complexes recovered using IP-MS
Measurement: protein complex by immuno-precipitation followed by mass spectrometry

Genes (5):
ARHGEF6, ARHGEF7, GIT1, PAK1, PAK2

Gene set: GIT2
G protein-coupled receptor kinase interacting ArfGAP 2. This gene encodes a member of the GIT protein family, which interact with G protein-coupled receptor kinases and possess ADP-ribosylation factor (ARF) GTPase-activating protein (GAP) activity. GIT proteins traffic between cytoplasmic complexes, focal adhesions, and the cell periphery, and interact with Pak interacting exchange factor beta (PIX) to form large oligomeric complexes that transiently recruit other proteins. GIT proteins regulate cytoskeletal dynamics and participate in receptor internalization and membrane trafficking. This gene has been shown to repress lamellipodial extension and focal adhesion turnover, and is thought to regulate cell motility. This gene undergoes extensive alternative splicing to generate multiple isoforms, but the full-length nature of some of these variants has not been determined. The various isoforms have functional differences, with respect to ARF GAP activity and to G protein-coupled receptor kinase 2 binding. [provided by RefSeq, Sep 2008] (NCBI Entrez Gene Database, 9815)
Link: http://www.ncbi.nlm.nih.gov/gene/9815
